ZAP70
Homo sapiens, miEAA, miRTarBase mature

microRNAs (4):
hsa-miR-34c-5p hsa-miR-631 hsa-miR-34a-5p hsa-miR-34b-3p
